Organism: Homo sapiens
Source: Gene Ontology annotations
Aspect: biological process
Evidence codes: IDA direct assay; IMP mutant phenotype; IPI physical interaction; ISS sequence or structural similarity; NAS non-traceable author statement; TAS traceable author statement

Genes annotated directly (20):
- PPIA (peptidylprolyl isomerase A): involved in, IDA PMID:26095851
- PTPRC (protein tyrosine phosphatase receptor type C): involved in, IDA PMID:9197241; ISS
- TARBP2 (TARBP2 subunit of RISC loading complex): involved in, TAS PMID:11641396
- RB1 (RB transcriptional corepressor 1): involved in, IPI with TAF1 PMID:9858607
- ITGB1BP1 (integrin subunit beta 1 binding protein 1): involved in, IDA PMID:20616313
- PPM1E (protein phosphatase, Mg2+/Mn2+ dependent 1E): involved in, IDA (has input PAK1) PMID:11864573
- RTRAF (RNA transcription, translation and transport factor): involved in, IMP PMID:15147888
- CEP85 (centrosomal protein 85): involved in, IMP PMID:26220856
- YWHAG (tyrosine 3-monooxygenase/tryptophan 5-monooxygenase activation protein gamma): involved in, NAS PMID:10433554
- SFN (stratifin): involved in, TAS PMID:8515476
- CEACAM1 (CEA cell adhesion molecule 1): involved in, ISS
- MYCNOS (MYCN opposite strand): involved in, IDA PMID:24391509
- DBNDD2 (dysbindin domain containing 2): involved in, IDA PMID:16618118
- DEPTOR (DEP domain containing MTOR interacting protein): involved in, IMP PMID:19446321
- THY1 (Thy-1 cell surface antigen): involved in, ISS
- CEP43 (centrosomal protein 43): involved in, IDA PMID:17888034
- TAF7 (TATA-box binding protein associated factor 7): involved in, IDA PMID:18391197
- GSKIP (GSK3B interacting protein): involved in, IMP (has input GSK3B) PMID:16981698
- AKT1S1 (AKT1 substrate 1): involved in, IDA PMID:17386266
- CHP1 (calcineurin like EF-hand protein 1): involved in, ISS

Further genes annotated to more specific terms (45):
- ACP4 (acid phosphatase 4)
- ADARB1 (adenosine deaminase RNA specific B1)
- ADIPOQ (adiponectin, C1Q and collagen domain containing)
- AGT (angiotensinogen)
- AIDA (axin interactor, dorsalization associated)
- APC (APC regulator of Wnt signaling pathway)
- CD300A (CD300a molecule)
- CDK5RAP1 (CDK5RAP1 mitochondrial tRNA methylthiotransferase)
- CDK5RAP3 (CDK5 regulatory subunit associated protein 3)
- CDKN2A
- CHMP6 (charged multivesicular body protein 6)
- CORO1C (coronin 1C)
- DEFB114 (defensin beta 114)
- DNAJA1 (DnaJ heat shock protein family (Hsp40) member A1)
- DUSP7 (dual specificity phosphatase 7)
- ERRFI1 (ERBB receptor feedback inhibitor 1)
- GADD45A (growth arrest and DNA damage inducible alpha)
- GPRC5A (G protein-coupled receptor class C group 5 member A)
- HIPK3
- INCA1 (inhibitor of CDK, cyclin A1 interacting protein 1)
- LATS1
- LATS2
- LYN
- MAPK8IP1
- NOLC1 (nucleolar and coiled-body phosphoprotein 1)
- NPPA (natriuretic peptide A)
- PAQR3 (progestin and adipoQ receptor family member 3)
- PDCD4 (programmed cell death 4)
- PKIA
- PTK6
- PTPN1 (protein tyrosine phosphatase non-receptor type 1)
- PTPN22 (protein tyrosine phosphatase non-receptor type 22)
- PTPRJ (protein tyrosine phosphatase receptor type J)
- PYCARD (PYD and CARD domain containing)
- RGS14 (regulator of G protein signaling 14)
- SNX6 (sorting nexin 6)
- SOCS4 (suppressor of cytokine signaling 4)
- SOCS5 (suppressor of cytokine signaling 5)
- SRCIN1
- STK38
- TFAP4 (transcription factor AP-4)
- TSG101 (tumor susceptibility 101)
- VPS25 (vacuolar protein sorting 25 homolog)
- ZFYVE28 (zinc finger FYVE-type containing 28)
- ZGPAT (zinc finger CCCH-type and G-patch domain containing)

GO term: negative regulation of protein kinase activity
Any process that stops, prevents, or reduces the frequency, rate or extent of protein kinase activity.
Identifier: GO:0006469
Synonyms: down regulation of protein kinase activity; down-regulation of protein kinase activity; downregulation of protein kinase activity
Parent terms: is a negative regulation of protein phosphorylation; is a negative regulation of kinase activity; is a regulation of protein kinase activity
Child terms with annotated genes: negative regulation of protein kinase activity by regulation of protein phosphorylation (3); negative regulation of protein tyrosine kinase activity (12); negative regulation of protein serine/threonine kinase activity (30); negative regulation of cyclin-dependent protein kinase activity (7); peptidyl-tyrosine dephosphorylation involved in inactivation of protein kinase activity (1)
